GO term: negative regulation of protein localization to chromatin
Species: Sus scrofa
Database: Gene Ontology annotations
Description: Any process that stops, prevents, or reduces the frequency, rate or extent of protein localization to chromatin.
Identifier: GO:0120186
Synonyms: negative regulation of protein localisation to chromatin
Parent terms: is a negative regulation of protein localization; is a regulation of protein localization to chromatin
Regulates: negatively regulates protein localization to chromatin
Aspect: biological process
Evidence codes: IEA electronic annotation

Genes annotated directly: involved in, IEA (6):
- JAK2 (Janus kinase 2)
- VCP (valosin containing protein)
- CDK2 (cyclin dependent kinase 2)
- SIRT6 (sirtuin 6)
- RNF4 (ring finger protein 4)
- PIAS4 (protein inhibitor of activated STAT 4)
